Organism: Homo sapiens
Source: miEAA, miRTarBase mature

microRNAs (1):
- hsa-miR-335-5p

microRNA set: HRC
